# PEHO-like syndrome

Organism: Homo sapiens
Source: Rat Genome Database disease ontology annotations
Evidence codes: IAGP association of genotype and phenotype

This disease is a rare, genetic neurological condition characterized by progressive encephalopathy, early-onset seizures with a hypsarrhythmic pattern, facial and limb edema, severe hypotonia, early arrest of psychomotor development and craniofacial dysmorphism (evolving microcephaly, narrow forehead, short nose, prominent auricles, open mouth, micrognathia), in the absence of neuro-ophthalmic or neuroradiologic findings. Poor visual responsiveness, growth failure and tapering fingers are also associated.

Genes annotated directly (1):
- CCDC88A (coiled-coil and HOOK domain protein 88A): IAGP from ClinVar; IAGP from OMIM; IAGP from ClinVar PMID:25741868; 2 more

Identifier: DOID:9009128
Synonyms: CCDC88A-RELATED CONDITION; PEHOL; PROGRESSIVE ENCEPHALOPATHY WITH EDEMA, HYPSARRHYTHMIA, AND OPTIC ATROPHY-LIKE SYNDROME
Parent terms: is a epilepsy; is a Neurodevelopmental Disorders; is a Muscle Hypotonia
